Organism: Schizosaccharomyces pombe
Source: Gene Ontology annotations
Aspect: cellular component
Evidence codes: EXP inferred from experiment

Genes annotated directly (1):
- mal3 (microtubule-binding protein Mal3): is active in, EXP PMID:36980258; EXP PMID:37099380

GO term: post-anaphase array microtubule end
Any microtubule end that is part of a post-anaphase array microtubule.
Identifier: GO:1905760
Synonyms: microtubule end of microtubule of PAA; microtubule end of microtubule of post-anaphase array; microtubule end of microtubule of post-anaphase microtubule array; microtubule end of microtubuli of PAA; microtubule end of microtubuli of post-anaphase array; microtubule end of microtubuli of post-anaphase microtubule array
Parent terms: is a microtubule end; part of post-anaphase array microtubule
